# Zfp65 (zinc finger protein 65)

Organism: Mus musculus
Source: DoRothEA, low-confidence levels D and E
Confidence scale: A (highest, curated) to E (lowest, predicted from motifs or co-expression)

Confidence E, positive mode of regulation (238):
Zbtb39, Zfp661, Slc4a1ap, Faf2, Rad1, Ctr9, Cstf2t, Trmt6, Zik1, Tbp, Rmp24, Tmem186, Zfp551, Zfp748, Utp23, Psen1, Ythdf2, Rae1, Wdr53, Fbxo38, Fbxo5, Gtf2f1, Zcchc10, Tbcc, Zfp281,
Champ1, Pop1, Mfap1b, Dtx3l, Exo5, Gtf2e1, Rnf6, Unc50, Cpsf3, Zfp729b, 2310057M21Rik, Fzd6, Lins1, Fdxacb1, Gtf3c3, Tex30, Triap1, Dnaaf2, Ccdc71, Slc71a2, Ccnj, Mrm2, Nudcd2, Snip1, Ift70b,
Mocs3, Sfr1, Wdcp, Ptrh2, Tm2d2, Toe1, Nat2, Edc3, Ncbp2as2, Trmt10c, Mob3a, Mterf1b, Wdr3, Cstf1, BC025920, Ccr2, Dbr1, Zscan29, Zfp646, Riox1, Palb2, Fbxo45, Tfam, Zfp622, Abraxas2,
Riok2, Vcpip1, Obi1, Trmt5, Naif1, Zfp689, Rtl6, Znfx1, Zfp759, Sft2d2, Mfap1a, Dolk, Coil, Trim21, Ints14, Zfp830, Slc25a44, Zkscan4, Hyls1, Ddx20, Zfp94, Abt1, 1700123O20Rik, Ddx52, Mfng,
Fastkd5, Zfp941, Ramac, Pop4, Lcmt2, Zbtb6, Ddx28, Llph, Zfp3, Gtpbp8, Fastkd3, Polr1b, Umps, Cnot11, Zfp180, Rpp38, Trmo, Mis12, Gtf3c4, Nat1, Thumpd3, Nat3, Sprtn, Nol11, Chd8,
Mtf1, Ccr1, Tsn, Nip7, Tgs1, Tubb1, Mtpap, Atxn7l3b, Tbccd1, Zfp459, Supt16, Med18, Zfy1, Utp15, Polr2d, Utp3, Lrr1, Cdkn2aip, Plagl2, Mief1, Aste1, Zfp202, Coa7, Ncoa5, Rpl7l1,
Pus3, Nras, Cept1, Mad2l1bp, Katna1, Zfp426, Bud13, Tada2a, Tyw2, Zfp458, Bin2, Zfp712, Twnk, AI467606, Dgcr8, Spata2, Zfp317, Zfp78, Vps33a, Brpf1, Ift70a1, Tbxas1, Utp11, Myd88, Aggf1,
Rslcan18, Map10, Eif4e2, Ccr1l1, Kctd5, Zfp105, Tpr, Srsf6, Zfy2, Ccr5, Kbtbd8, Clec4a1, Tfb2m, Mphosph10, Zfp287, BC005537, Eif5, Gspt2, Msantd4, Gcc1, Ift70a2, Rad17, Mterf1a, Ranbp6, Zfp558,
Prmt6, Mrpl15, Kifbp, Rpp14, Zfp473, Mettl18, Qtrt2, Eid2, Ciapin1, Stard7, Zcchc3, Mcm3, Zkscan3, Aar2, Apbb1ip, Zfp597, Mul1, P2ry13, Zscan25, Zbtb24, Sf3b4, Eif1ad, Cd53, Mrpl44, Zswim3,
Ppp1r8, Nol9, Rmp64, Frat2, Pigs, Rnft1, Exoc8, Clp1, Zfp729a, Sephs2, Rpusd2, Hps6, Tfip11
